Complement factor P (CFP)
Therapeutic Target Database, clinical trial target

Gene: CFP
Synonyms: Properdin; CFP
Function: A positive regulator of the alternate pathway of complement. It binds to and stabilizes the C3- and C5-convertase enzyme complexes.

Drugs by highest clinical status
Phase 2: CLG561; ALXN1820
